chemokine activity
Rattus norvegicus, Gene Ontology annotations

The function of a family of small chemotactic cytokines; their name is derived from their ability to induce directed chemotaxis in nearby responsive cells. All chemokines possess a number of conserved cysteine residues involved in intramolecular disulfide bond formation. Some chemokines are considered pro-inflammatory and can be induced during an immune response to recruit cells of the immune system to a site of infection, while others are considered homeostatic and are involved in controlling the migration of cells during normal processes of tissue maintenance or development. Chemokines are found in all vertebrates, some viruses and some bacteria.

Identifier: GO:0008009
Parent terms: is a cytokine activity; is a chemokine receptor binding
Aspect: molecular function
Evidence codes: IBA biological aspect of ancestor; IDA direct assay; IEA electronic annotation; IMP mutant phenotype; ISO sequence orthology; ISS sequence or structural similarity; NAS non-traceable author statement; TAS traceable author statement

Genes annotated directly (20):
- Cx3cl1 (C-X3-C motif chemokine ligand 1): enables, IDA PMID:9724801; IEA; IBA; ISO
- C3 (complement C3): enables, ISO
- Ccl6 (C-C motif chemokine ligand 6): enables, IDA PMID:16087246; IEA; IBA
- Cxcl2 (C-X-C motif chemokine ligand 2): enables, IDA PMID:10975996; TAS PMID:11837784; IDA PMID:17496165; IEA
- Cxcl3 (C-X-C motif chemokine ligand 3): enables, IDA PMID:10975996; IDA PMID:8043001; IEA; ISO
- Cklf (chemokine-like factor): enables, IBA; IEA; ISO
- Cxcl12 (C-X-C motif chemokine ligand 12): enables, TAS PMID:12080344; IEA; ISO
- Cxcl10 (C-X-C motif chemokine ligand 10): enables, TAS PMID:12023393; IDA PMID:9288136; IEA; IBA; 1 more
- Cxcl11 (C-X-C motif chemokine ligand 11): enables, IMP PMID:15322564; IEA; ISO
- Ccl20 (C-C motif chemokine ligand 20): enables, IDA PMID:9916893; IEA
- Ccl3 (C-C motif chemokine ligand 3): enables, IDA PMID:10466578; TAS PMID:7779098; IEA; IBA; 1 more
- Ccl5 (C-C motif chemokine ligand 5): enables, IDA PMID:11069838; IDA PMID:11104723; IEA; IBA; 1 more
- Cxcl9 (C-X-C motif chemokine ligand 9): enables, TAS PMID:14568964; IEA; IBA; ISO
- Ccl4 (C-C motif chemokine ligand 4): enables, IDA PMID:10679105; IEA; IBA
- C5 (complement C5): enables, ISO
- Ccl2 (C-C motif chemokine ligand 2): enables, IDA PMID:11104723; NAS PMID:11751160; TAS PMID:12540607; IDA PMID:12953273; 4 more
- Cxcl1 (C-X-C motif chemokine ligand 1): enables, IDA PMID:10975996; IEA
- Ccl11 (C-C motif chemokine ligand 11): enables, IDA PMID:9458816; IEA; IBA; ISO
- Gpr15lg (G protein-coupled receptor 15 ligand): enables, ISS; ISO
- Cxcl6 (C-X-C motif chemokine ligand 6): enables, IMP PMID:12468547; IEA; IBA; ISO

Genes annotated directly: enables, IEA (5):
Ccl17, Ccl22, Ccl27, Cxcl14, Ppbp

Genes annotated directly: enables, IEA; ISO (6):
Cxcl17, Ccl21, Ccl9, Ccl19, Ccl25, Ccl28

Genes annotated directly: enables, IEA; IBA; ISO (8):
Ccl1, Ccl12, Ccl24, Ccl7, Cxcl13, Cxcl16, Pf4, Xcl1
